Structure: central lateral thalamic nucleus
Species: Mus musculus
Database: Alliance of Genome Resources curated wild-type expression
Identifier: EMAPA:35205
Parent terms: is a brain nucleus; part of intralaminar thalamic group
Aspect: anatomical structure

Genes expressed here (13):
- Prkcd (protein kinase C, delta): (TS28, RNA in situ) PMID:1477958
- Tenm4 (teneurin transmembrane protein 4): (TS27, RNA in situ) PMID:16919471
- Tenm1 (teneurin transmembrane protein 1): (TS27, RNA in situ) PMID:16919471
- Tenm3 (teneurin transmembrane protein 3): (TS27, RNA in situ) PMID:16919471
- Kirrel3 (kirre like nephrin family adhesion molecule 3): (TS28, RNA in situ) PMID:15908127
- Tenm2 (teneurin transmembrane protein 2): (TS27, RNA in situ) PMID:16919471
- Lhx2 (LIM homeobox protein 2): (TS27, RNA in situ) PMID:11306624
- Gbx2 (gastrulation brain homeobox 2): (TS27, RNA in situ) PMID:11306624
- Adam11 (a disintegrin and metallopeptidase domain 11): (TS28, RNA in situ) PMID:12088751
- Lmo4 (LIM domain only 4): (TS28, RNA in situ) PMID:10512198
- Elmo1 (engulfment and cell motility 1): (TS28, RNA in situ) PMID:31521773
- Cntn5 (contactin 5): (TS28, immunohistochemistry) PMID:28346043
- Elmo2 (engulfment and cell motility 2): (TS28, RNA in situ) PMID:31521773
